SRC-3-IN-2
Homo sapiens, Probes & Drugs

Targets (6):
- EDNRA (endothelin receptor type A): biochemical pActivity 5.3
- HTR2B (5-hydroxytryptamine receptor 2B): biochemical pActivity 5.39
- KCNH2 (potassium voltage-gated channel subfamily H member 2): biochemical pActivity 5.57; cellular pActivity 5.95
- MT-CO1 (mitochondrially encoded cytochrome c oxidase I): biochemical pActivity 5.51
- MT-CO2 (mitochondrially encoded cytochrome c oxidase II): biochemical pActivity 5.52
- OPRM1 (opioid receptor mu 1): biochemical pActivity 5.51
